gas gangrene
Xenopus tropicalis, Alliance of Genome Resources disease annotations

A commensal bacterial infectious disease that results in infection, located in muscle tissue, has material basis in Clostridium perfringens, which produce gas that becomes trapped in the infected tissue. Gas gangrene usually develops after injuries or surgery. The infection has symptom large blisters, has symptom pain in the infected area, has symptom myonecrosis, has symptom gas production, and has symptom sepsis.

Identifier: DOID:9159
Synonyms: gas bacillus infection; gas gangrenes; myonecrosis
Parent terms: is a commensal bacterial infectious disease; is a muscle tissue disease; is a Clostridium Infections
Evidence codes: IEA electronic annotation

Associated genes (1):
- gsn (gelsolin): marker via orthology, IEA based on GSN (Hsa)
